Relations of Homo sapiens CHMP4C in curated interaction databases, through Pathway Commons

CHMP4C interacts with AAAS (BioGRID) [PMID 31586073]; AARS1 (BioGRID) [PMID 31586073]; ABCF1 (BioGRID) [PMID 31586073]; ABCG2 (BioGRID) [PMID 31586073]; ABHD8 (BioGRID) [PMID 31586073]; ABLIM1 (BioGRID) [PMID 31586073]; ACADVL (BioGRID) [PMID 31586073]; ACIN1 (BioGRID) [PMID 31586073]; ACLY (BioGRID) [PMID 31586073]; ACTL6A (BioGRID) [PMID 31586073]; ACTL6B (BioGRID) [PMID 31586073]; ACTN1 (BioGRID) [PMID 31586073]; ACTN2 (BioGRID) [PMID 31586073]; ACTN3 (BioGRID) [PMID 31586073]; ACTN4 (BioGRID) [PMID 31586073]; ACTR1B (BioGRID) [PMID 31586073]; ACTR2 (BioGRID) [PMID 31586073]; ACTR3 (BioGRID) [PMID 31586073]; ADAR (BioGRID) [PMID 31586073]; AGPAT1 (BioGRID) [PMID 31586073]; AHCTF1 (BioGRID) [PMID 31586073]; AHNAK (BioGRID) [PMID 31586073]; AKR1B1 (BioGRID) [PMID 31586073]; ALDH18A1 (BioGRID) [PMID 31586073]; ALDOA (BioGRID) [PMID 31586073].
CHMP4C interacts with ANXA1 (BioGRID) [PMID 31586073]; ANXA2 (BioGRID) [PMID 31586073]; APRT (BioGRID) [PMID 31586073]; ARF1 (BioGRID) [PMID 31586073]; ARPC3 (BioGRID) [PMID 31586073]; ARPC4 (BioGRID) [PMID 31586073]; ASS1 (BioGRID) [PMID 31586073]; ATAD3A (BioGRID) [PMID 31586073]; ATP5MF (BioGRID) [PMID 31586073]; ATP5PO (BioGRID) [PMID 31586073]; AURKB (BioGRID) [PMID 31586073]; BAG2 (BioGRID) [PMID 31586073]; BAG3 (BioGRID) [PMID 31586073]; BANF1 (BioGRID) [PMID 31586073]; BASP1 (BioGRID) [PMID 31586073]; BAZ1B (BioGRID) [PMID 31586073]; BAZ2B (BioGRID) [PMID 31586073]; BIRC5 (BioGRID) [PMID 31586073]; BLMH (BioGRID) [PMID 31586073]; BOP1 (BioGRID) [PMID 31586073]; BRIX1 (BioGRID) [PMID 31586073]; BROX (IntAct/DIP) [PMID 22484091]; BSG (BioGRID) [PMID 31586073]; BUB3 (BioGRID) [PMID 31586073]; BYSL (BioGRID) [PMID 31586073].
CHMP4C interacts with C1QBP (BioGRID) [PMID 31586073]; C7orf50 (BioGRID) [PMID 31586073]; CACTIN (BioGRID) [PMID 31586073]; CACYBP (BioGRID) [PMID 31586073]; CAD (BioGRID) [PMID 31586073]; CALML5 (BioGRID) [PMID 31586073]; CALR (BioGRID) [PMID 31586073]; CALU (BioGRID) [PMID 31586073]; CANX (BioGRID) [PMID 31586073]; CAP1 (BioGRID) [PMID 31586073]; CAPRIN1 (BioGRID) [PMID 31586073]; CAPZA1 (BioGRID) [PMID 31586073]; CASP14 (BioGRID) [PMID 31586073]; CBX3 (BioGRID) [PMID 31586073]; CBX5 (BioGRID) [PMID 31586073]; CC2D1A (IntAct/BioGRID/HPRD) [PMID 16730941]; CCDC12 (BioGRID) [PMID 26344197]; CCDC25 (BioGRID) [PMID 31586073]; CCDC86 (BioGRID) [PMID 31586073]; CCT4 (BioGRID) [PMID 31586073]; CDC5L (BioGRID) [PMID 31586073]; CDCA8 (BioGRID) [PMID 31586073]; CENPV (BioGRID) [PMID 31586073]; CEP162 (BioGRID) [PMID 31586073]; CFAP20 (BioGRID) [PMID 31586073].
CHMP4C interacts with CFL1 (BioGRID) [PMID 31586073]; CGAS (BioGRID) [PMID 31586073]; CHCHD3 (BioGRID) [PMID 31586073]; CHD1 (BioGRID) [PMID 31586073]; CHMP1B (BioGRID) [PMID 26344197]; CHMP2A (BioGRID) [PMID 35831314]; CHMP2B (BioGRID) [PMID 35831314]; CHMP3 (BioGRID) [PMID 35831314]; CHMP4A (BIND/BioGRID) [PMID 14505570, 35831314]; CHMP4B (BIND/IntAct/BioGRID) [PMID 14505570, 16730941, 31586073, 33961781]; CHMP7 (IntAct) [PMID 16856878]; CHORDC1 (BioGRID) [PMID 31586073]; CIRBP (BioGRID) [PMID 31586073]; CLTA (BioGRID) [PMID 31586073]; CLTCL1 (BioGRID) [PMID 31586073]; CLU (BioGRID) [PMID 31586073]; CNTNAP4 (BioGRID) [PMID 31586073]; COL5A2 (BioGRID) [PMID 31586073]; COMT (BioGRID) [PMID 31586073]; COPA (BioGRID) [PMID 31586073]; COPB2 (BioGRID) [PMID 31586073]; COPE (BioGRID) [PMID 31586073]; COPG1 (BioGRID) [PMID 31586073]; CORO1C (BioGRID) [PMID 31586073]; CPS1 (BioGRID) [PMID 31586073].
CHMP4C interacts with CPSF6 (BioGRID) [PMID 31586073]; CPSF7 (BioGRID) [PMID 31586073]; CSE1L (BioGRID) [PMID 31586073]; CSNK1A1L (BioGRID) [PMID 31586073]; CSRP1 (BioGRID) [PMID 31586073]; CTDP1 (BioGRID) [PMID 31586073]; CTTN (BioGRID) [PMID 31586073]; CUL4A (BioGRID) [PMID 31586073]; CYB5R3 (BioGRID) [PMID 31586073]; CYRIB (BioGRID) [PMID 33961781]; DAP3 (BioGRID) [PMID 31586073]; DARS1 (BioGRID) [PMID 31586073]; DBN1 (BioGRID) [PMID 31586073]; DCTN2 (BioGRID) [PMID 31586073]; DDB1 (BioGRID) [PMID 31586073]; DDX17 (BioGRID) [PMID 31586073]; DDX21 (BioGRID) [PMID 31586073]; DDX23 (BioGRID) [PMID 31586073]; DDX27 (BioGRID) [PMID 31586073]; DDX3Y (BioGRID) [PMID 31586073]; DDX4 (BioGRID) [PMID 31586073]; DDX5 (BioGRID) [PMID 31586073]; DDX50 (BioGRID) [PMID 31586073]; DHX15 (BioGRID) [PMID 31586073]; DHX30 (BioGRID) [PMID 31586073].
CHMP4C interacts with DKC1 (BioGRID) [PMID 31586073]; DLK1 (BioGRID) [PMID 31586073]; DNAJA1 (BioGRID) [PMID 31586073]; DNAJA3 (BioGRID) [PMID 31586073]; DNM1L (BioGRID) [PMID 33961781]; DSC1 (BioGRID) [PMID 31586073]; DSP (BioGRID) [PMID 31586073]; DYNLRB1 (BioGRID) [PMID 31586073]; ECH1 (BioGRID) [PMID 31586073]; EDF1 (BioGRID) [PMID 31586073]; EEF1A2 (BioGRID) [PMID 31586073]; EEF1B2 (BioGRID) [PMID 31586073]; EEF1D (BioGRID) [PMID 31586073]; EEF2 (BioGRID) [PMID 31586073]; EFHD2 (BioGRID) [PMID 31586073]; EFTUD2 (BioGRID) [PMID 31586073]; EIF1B (BioGRID) [PMID 31586073]; EIF2S1 (BioGRID) [PMID 31586073]; EIF3B (BioGRID) [PMID 31586073]; EIF3E (BioGRID) [PMID 31586073]; EIF3F (BioGRID) [PMID 31586073]; EIF3K (BioGRID) [PMID 31586073]; EIF3M (BioGRID) [PMID 31586073]; EIF4A1 (BioGRID) [PMID 31586073]; EIF4A2 (BioGRID) [PMID 31586073].
CHMP4C interacts with EIF4A3 (BioGRID) [PMID 31586073]; EIF4B (BioGRID) [PMID 31586073]; EIF5A (BioGRID) [PMID 31586073]; EIF6 (BioGRID) [PMID 31586073]; ELAVL1 (BioGRID) [PMID 31586073]; EMC8 (BioGRID) [PMID 31586073]; EMD (BioGRID) [PMID 31586073]; ENO1 (BioGRID) [PMID 31586073]; EPRS1 (BioGRID) [PMID 31586073]; ERP29 (BioGRID) [PMID 31586073]; ESCO2 (BioGRID) [PMID 31586073]; FAM83H (BioGRID) [PMID 31586073]; FASN (BioGRID) [PMID 31586073]; FAU (BioGRID) [PMID 31586073]; FBL (BioGRID) [PMID 31586073]; FBLL1 (BioGRID) [PMID 31586073]; FDPS (BioGRID) [PMID 31586073]; FEN1 (BioGRID) [PMID 31586073]; FIP1L1 (BioGRID) [PMID 31586073]; FKBP4 (BioGRID) [PMID 31586073]; FLNA (BioGRID) [PMID 31586073]; FLNB (BioGRID) [PMID 31586073]; FLNC (BioGRID) [PMID 31586073]; FSCN1 (BioGRID) [PMID 31586073]; FTSJ3 (BioGRID) [PMID 31586073].
CHMP4C interacts with FXR1 (BioGRID) [PMID 31586073]; G3BP1 (BioGRID) [PMID 31586073]; GANAB (BioGRID) [PMID 31586073]; GAPDH (BioGRID) [PMID 31586073]; GAPDHS (BioGRID) [PMID 31586073]; GAR1 (BioGRID) [PMID 31586073]; GARS1 (BioGRID) [PMID 31586073]; GART (BioGRID) [PMID 31586073]; GDI2 (BioGRID) [PMID 31586073]; GEMIN4 (BioGRID) [PMID 31586073]; GLB1 (BioGRID) [PMID 31586073]; GMPS (BioGRID) [PMID 31586073]; GNL3 (BioGRID) [PMID 31586073]; GPI (BioGRID) [PMID 31586073]; GRWD1 (BioGRID) [PMID 31586073]; GSTK1 (BioGRID) [PMID 31586073]; GTF2I (BioGRID) [PMID 31586073]; H1-2 (BioGRID) [PMID 31586073]; H1-3 (BioGRID) [PMID 31586073]; H1-4 (BioGRID) [PMID 31586073]; H1-5 (BioGRID) [PMID 31586073]; H2AC7 (BioGRID) [PMID 31586073]; H2AX (BioGRID) [PMID 31586073]; H2AZ2 (BioGRID) [PMID 31586073]; H2BC10 (BioGRID) [PMID 31586073].
CHMP4C interacts with H2BC12L (BioGRID) [PMID 31586073]; H2BC26 (BioGRID) [PMID 31586073]; H2BC3 (BioGRID) [PMID 31586073]; H2BC4 (BioGRID) [PMID 31586073]; H2BC5 (BioGRID) [PMID 31586073]; H2BC6 (BioGRID) [PMID 31586073]; H2BC7 (BioGRID) [PMID 31586073]; H2BC8 (BioGRID) [PMID 31586073]; H3-5 (BioGRID) [PMID 31586073]; HARS1 (BioGRID) [PMID 31586073]; HDAC1 (BioGRID) [PMID 31586073]; HDAC2 (BioGRID) [PMID 31586073]; HLA-B (BioGRID) [PMID 31586073]; HMGB1 (BioGRID) [PMID 31586073]; HMGB3P1 (BioGRID) [PMID 25416956]; HNRNPA3 (BioGRID) [PMID 31586073]; HNRNPAB (BioGRID) [PMID 31586073]; HNRNPC (BioGRID) [PMID 31586073]; HNRNPCL1 (BioGRID) [PMID 31586073]; HNRNPDL (BioGRID) [PMID 31586073]; HNRNPF (BioGRID) [PMID 31586073]; HNRNPH1 (BioGRID) [PMID 31586073]; HNRNPH2 (BioGRID) [PMID 31586073]; HNRNPH3 (BioGRID) [PMID 31586073]; HNRNPK (BioGRID) [PMID 31586073].
CHMP4C interacts with HNRNPL (BioGRID) [PMID 31586073]; HNRNPM (BioGRID) [PMID 31586073]; HNRNPR (BioGRID) [PMID 31586073]; HOXA3 (BioGRID) [PMID 31586073]; HS3ST5 (BioGRID) [PMID 31586073]; HSD17B10 (BioGRID) [PMID 31586073]; HSP90AA1 (BioGRID) [PMID 31586073]; HSP90AA5P (BioGRID) [PMID 31586073]; HSP90AB1 (BioGRID) [PMID 31586073]; HSP90AB3P (BioGRID) [PMID 31586073]; HSP90AB4P (BioGRID) [PMID 31586073]; HSP90B1 (BioGRID) [PMID 31586073]; HSPA1L (BioGRID) [PMID 31586073]; HSPA4 (BioGRID) [PMID 31586073]; HSPA4L (BioGRID) [PMID 31586073]; HSPA7 (BioGRID) [PMID 31586073]; HSPA9 (BioGRID) [PMID 31586073]; HYOU1 (BioGRID) [PMID 31586073]; IARS1 (BioGRID) [PMID 31586073]; IARS2 (BioGRID) [PMID 31586073]; IFI16 (BioGRID) [PMID 31586073]; IGF2BP1 (BioGRID) [PMID 31586073]; IGF2BP3 (BioGRID) [PMID 31586073]; IGHA1 (IntAct) [PMID 15174051]; ILF2 (BioGRID) [PMID 31586073].
CHMP4C interacts with ILF3 (BioGRID) [PMID 31586073]; IMP3 (BioGRID) [PMID 31586073]; INCENP (BioGRID) [PMID 31586073]; IPO7 (BioGRID) [PMID 31586073]; IQGAP1 (BioGRID) [PMID 31586073]; ISM2 (BioGRID) [PMID 31586073]; ITGB1 (BioGRID) [PMID 31586073]; ITIH3 (BioGRID) [PMID 31586073]; ITPR3 (BioGRID) [PMID 31586073]; JUP (BioGRID) [PMID 31586073]; KARS1 (BioGRID) [PMID 31586073]; KHSRP (BioGRID) [PMID 31586073]; KIF23 (BioGRID) [PMID 31586073]; KPLCE (BioGRID) [PMID 31586073]; KPNA2 (BioGRID) [PMID 31586073]; KPNB1 (BioGRID) [PMID 31586073]; KRI1 (BioGRID) [PMID 31586073]; LARP1 (BioGRID) [PMID 31586073]; LCA5L (BioGRID) [PMID 31586073]; LDHA (BioGRID) [PMID 31586073]; LDHB (BioGRID) [PMID 31586073]; LGALS3 (BioGRID) [PMID 31586073]; LGALS7 (BioGRID) [PMID 31586073]; LGALS7B (BioGRID) [PMID 31586073]; LIMD2 (BioGRID) [PMID 31586073].
CHMP4C interacts with LMAN1 (BioGRID) [PMID 31586073]; LMNA (BioGRID) [PMID 31586073]; LMNB1 (BioGRID) [PMID 31586073]; LMNB2 (BioGRID) [PMID 31586073]; LMO7 (BioGRID) [PMID 31586073]; LRPPRC (BioGRID) [PMID 31586073]; LRRC59 (BioGRID) [PMID 31586073]; LTBP1 (BioGRID) [PMID 31586073]; LUC7L (BioGRID) [PMID 31586073]; LUZP1 (BioGRID) [PMID 31586073]; LYAR (BioGRID) [PMID 31586073]; MACF1 (BioGRID) [PMID 31586073]; MACROH2A1 (BioGRID) [PMID 31586073]; MACROH2A2 (BioGRID) [PMID 31586073]; MAGED2 (BioGRID) [PMID 31586073]; MAGOH (BioGRID) [PMID 31586073]; MANF (BioGRID) [PMID 31586073]; MAP7 (BioGRID) [PMID 31586073]; MAPKAPK2 (BioGRID) [PMID 31586073]; MAPT (BioGRID) [PMID 31586073]; MARK1 (BioGRID) [PMID 31586073]; MARS1 (BioGRID) [PMID 31586073]; MARVELD2 (BioGRID) [PMID 31586073]; MAT2A (BioGRID) [PMID 31586073]; MATR3 (BioGRID) [PMID 31586073].
CHMP4C interacts with MCM3 (BioGRID) [PMID 31586073]; MDC1 (BioGRID) [PMID 31586073]; MDH2 (BioGRID) [PMID 31586073]; METTL25 (BioGRID) [PMID 31586073]; MEX3D (BioGRID) [PMID 31586073]; MISP (BioGRID) [PMID 31586073]; MKI67 (BioGRID) [PMID 31586073]; MOV10 (BioGRID) [PMID 31586073]; MPRIP (BioGRID) [PMID 31586073]; MRPS21 (BioGRID) [PMID 31586073]; MRPS27 (BioGRID) [PMID 31586073]; MRPS34 (BioGRID) [PMID 31586073]; MRTO4 (BioGRID) [PMID 31586073]; MSLNL (BioGRID) [PMID 31586073]; MSN (BioGRID) [PMID 31586073]; MSRB3 (BioGRID) [PMID 31586073]; MTX2 (BioGRID) [PMID 31586073]; MYBBP1A (BioGRID) [PMID 31586073]; MYH10 (BioGRID) [PMID 31586073]; MYH11 (BioGRID) [PMID 31586073]; MYL12B (BioGRID) [PMID 31586073]; MYL6 (BioGRID) [PMID 31586073]; MYO18A (BioGRID) [PMID 31586073]; MYO1E (BioGRID) [PMID 31586073]; MYO9A (BioGRID) [PMID 31586073].
CHMP4C interacts with MYOF (BioGRID) [PMID 31586073]; NAA25 (BioGRID) [PMID 31586073]; NAP1L1 (BioGRID) [PMID 31586073]; NAP1L4 (BioGRID) [PMID 31586073]; NASP (BioGRID) [PMID 31586073]; NAT10 (BioGRID) [PMID 31586073]; NAV2 (BioGRID) [PMID 31586073]; NCL (BioGRID) [PMID 31586073]; NES (BioGRID) [PMID 31586073]; NHP2 (BioGRID) [PMID 31586073]; NIFK (BioGRID) [PMID 31586073]; NIP7 (BioGRID) [PMID 31586073]; NKAP (BioGRID) [PMID 31586073]; NME1 (BioGRID) [PMID 31586073]; NME2P1 (BioGRID) [PMID 31586073]; NOC2L (BioGRID) [PMID 31586073]; NOC3L (BioGRID) [PMID 31586073]; NOL11 (BioGRID) [PMID 31586073]; NOLC1 (BioGRID) [PMID 31586073]; NOP2 (BioGRID) [PMID 31586073]; NOP56 (BioGRID) [PMID 31586073]; NOP58 (BioGRID) [PMID 31586073]; NPEPPS (BioGRID) [PMID 31586073]; NPM1 (BioGRID) [PMID 31586073]; NTMT1 (BioGRID) [PMID 31586073].
CHMP4C interacts with NUCKS1 (BioGRID) [PMID 31586073]; NUP133 (BioGRID) [PMID 31586073]; NUP155 (BioGRID) [PMID 31586073]; NUP160 (BioGRID) [PMID 31586073]; NUP205 (BioGRID) [PMID 31586073]; NUP210 (BioGRID) [PMID 31586073]; NUP93 (BioGRID) [PMID 31586073]; NVL (BioGRID) [PMID 31586073]; NXF1 (BioGRID) [PMID 31586073]; OTUB1 (BioGRID) [PMID 31586073]; P4HB (BioGRID) [PMID 31586073]; PA2G4 (BioGRID) [PMID 31586073]; PABPC1 (BioGRID) [PMID 31586073]; PABPC3 (BioGRID) [PMID 31586073]; PABPC4 (BioGRID) [PMID 31586073]; PADI1 (BioGRID) [PMID 31586073]; PALM2AKAP2 (BioGRID) [PMID 31586073]; PARP1 (BioGRID) [PMID 31586073]; PCBP2 (BioGRID) [PMID 31586073]; PDCD11 (BioGRID) [PMID 31586073]; PDCD6 (BioGRID) [PMID 31586073]; PDCD6IP (BIND/IntAct/DIP/BioGRID/HPRD) [PMID 14505570, 14678797, 18511562, 21988832]; PDHA1 (BioGRID) [PMID 31586073]; PDIA3 (BioGRID) [PMID 31586073]; PDIA4 (BioGRID) [PMID 31586073].
CHMP4C interacts with PDIA6 (BioGRID) [PMID 31586073]; PDLIM1 (BioGRID) [PMID 31586073]; PELP1 (BioGRID) [PMID 31586073]; PFKM (BioGRID) [PMID 31586073]; PFKP (BioGRID) [PMID 31586073]; PFN1 (BioGRID) [PMID 31586073]; PGAM1 (BioGRID) [PMID 31586073]; PGAM5 (BioGRID) [PMID 31586073]; PGD (BioGRID) [PMID 31586073]; PGK1 (BioGRID) [PMID 31586073]; PGM1 (BioGRID) [PMID 31586073]; PHGDH (BioGRID) [PMID 31586073]; PHIP (BioGRID) [PMID 31586073]; PHKA1 (BioGRID) [PMID 31586073]; PHKA2 (BioGRID) [PMID 31586073]; PKM (BioGRID) [PMID 31586073]; PLCXD1 (BioGRID) [PMID 31586073]; PLOD3 (BioGRID) [PMID 31586073]; PLS1 (BioGRID) [PMID 31586073]; PNN (BioGRID) [PMID 31586073]; PNP (BioGRID) [PMID 31586073]; POLR1C (BioGRID) [PMID 31586073]; POLR2C (BioGRID) [PMID 31586073]; POP1 (BioGRID) [PMID 31586073]; POR (BioGRID) [PMID 31586073].
CHMP4C interacts with PPA1 (BioGRID) [PMID 31586073]; PPHLN1 (BioGRID) [PMID 31586073]; PPIG (BioGRID) [PMID 31586073]; PPP1CA (BioGRID) [PMID 31586073]; PPP1R12A (BioGRID) [PMID 31586073]; PPP1R9A (BioGRID) [PMID 31586073]; PPP2CA (BioGRID) [PMID 31586073]; PPP2R1A (BioGRID) [PMID 31586073]; PRDX1 (BioGRID) [PMID 31586073]; PRDX2 (BioGRID) [PMID 31586073]; PRDX3 (BioGRID) [PMID 31586073]; PRDX4 (BioGRID) [PMID 31586073]; PRDX5 (BioGRID) [PMID 31586073]; PRDX6 (BioGRID) [PMID 31586073]; PRKCSH (BioGRID) [PMID 31586073]; PRKDC (BioGRID) [PMID 31586073]; PRPF19 (BioGRID) [PMID 31586073]; PRPF40A (BioGRID) [PMID 31586073]; PRPF8 (BioGRID) [PMID 31586073]; PRPS1 (BioGRID) [PMID 31586073]; PRPS1L1 (BioGRID) [PMID 31586073]; PSMA4 (BioGRID) [PMID 31586073]; PSMA6 (BioGRID) [PMID 31586073]; PSMB1 (BioGRID) [PMID 31586073]; PSMB2 (BioGRID) [PMID 31586073].
CHMP4C interacts with PSMC6 (BioGRID) [PMID 31586073]; PSMD11 (BioGRID) [PMID 31586073]; PSMD3 (BioGRID) [PMID 31586073]; PTBP1 (BioGRID) [PMID 31586073]; PWP2 (BioGRID) [PMID 31586073]; RAB12 (BioGRID) [PMID 31586073]; RAB5C (BioGRID) [PMID 31586073]; RACGAP1 (BioGRID) [PMID 31586073]; RAD21 (BioGRID) [PMID 31586073]; RAE1 (BioGRID) [PMID 31586073]; RAI14 (BioGRID) [PMID 31586073]; RALY (BioGRID) [PMID 31586073]; RAN (BioGRID) [PMID 31586073]; RAP1A (BioGRID) [PMID 31586073]; RARA (BioGRID) [PMID 31586073]; RARS1 (BioGRID) [PMID 31586073]; RBM12B (BioGRID) [PMID 31586073]; RBM14 (BioGRID) [PMID 31586073]; RBM25 (BioGRID) [PMID 31586073]; RBM8A (BioGRID) [PMID 31586073]; RBMX (BioGRID) [PMID 31586073]; RBMXL1 (BioGRID) [PMID 31586073]; RBMXL2 (BioGRID) [PMID 31586073]; RCN1 (BioGRID) [PMID 31586073]; RCN2 (BioGRID) [PMID 31586073].
CHMP4C interacts with RHOT2 (BioGRID) [PMID 31586073]; RIT2 (BioGRID) [PMID 31586073]; RNF2 (BioGRID) [PMID 31586073]; RNF213 (BioGRID) [PMID 31586073]; RNPS1 (BioGRID) [PMID 31586073]; RPA1 (BioGRID) [PMID 31586073]; RPF2 (BioGRID) [PMID 31586073]; RPL10 (BioGRID) [PMID 31586073]; RPL10A (BioGRID) [PMID 31586073]; RPL11 (BioGRID) [PMID 31586073]; RPL13 (BioGRID) [PMID 31586073]; RPL13A (BioGRID) [PMID 31586073]; RPL14 (BioGRID) [PMID 31586073]; RPL15 (BioGRID) [PMID 31586073]; RPL17 (BioGRID) [PMID 31586073]; RPL18 (BioGRID) [PMID 31586073]; RPL18A (BioGRID) [PMID 31586073]; RPL19 (BioGRID) [PMID 31586073]; RPL21 (BioGRID) [PMID 31586073]; RPL23 (BioGRID) [PMID 31586073]; RPL24 (BioGRID) [PMID 31586073]; RPL26 (BioGRID) [PMID 31586073]; RPL26L1 (BioGRID) [PMID 31586073]; RPL27 (BioGRID) [PMID 31586073]; RPL27A (BioGRID) [PMID 31586073].
CHMP4C interacts with RPL28 (BioGRID) [PMID 31586073]; RPL29 (BioGRID) [PMID 31586073]; RPL3 (BioGRID) [PMID 31586073]; RPL31 (BioGRID) [PMID 31586073]; RPL32 (BioGRID) [PMID 31586073]; RPL34 (BioGRID) [PMID 31586073]; RPL35 (BioGRID) [PMID 31586073]; RPL35A (BioGRID) [PMID 31586073]; RPL36 (BioGRID) [PMID 31586073]; RPL36A (BioGRID) [PMID 31586073]; RPL37A (BioGRID) [PMID 31586073]; RPL3L (BioGRID) [PMID 31586073]; RPL4 (BioGRID) [PMID 31586073]; RPL5 (BioGRID) [PMID 31586073]; RPL6 (BioGRID) [PMID 31586073]; RPL7 (BioGRID) [PMID 31586073]; RPL7A (BioGRID) [PMID 31586073]; RPL7L1 (BioGRID) [PMID 31586073]; RPL8 (BioGRID) [PMID 31586073]; RPL9 (BioGRID) [PMID 31586073]; RPL9P7 (BioGRID) [PMID 31586073]; RPL9P8 (BioGRID) [PMID 31586073]; RPLP0 (BioGRID) [PMID 31586073]; RPLP0P6 (BioGRID) [PMID 31586073]; RPLP1 (BioGRID) [PMID 31586073].
CHMP4C interacts with RPN1 (BioGRID) [PMID 31586073]; RPS10 (BioGRID) [PMID 31586073]; RPS11 (BioGRID) [PMID 31586073]; RPS12 (BioGRID) [PMID 31586073]; RPS13 (BioGRID) [PMID 31586073]; RPS14 (BioGRID) [PMID 31586073]; RPS15 (BioGRID) [PMID 31586073]; RPS15A (BioGRID) [PMID 31586073]; RPS16 (BioGRID) [PMID 31586073]; RPS17 (BioGRID) [PMID 31586073]; RPS18 (BioGRID) [PMID 31586073]; RPS19 (BioGRID) [PMID 31586073]; RPS20 (BioGRID) [PMID 31586073]; RPS21 (BioGRID) [PMID 31586073]; RPS23 (BioGRID) [PMID 31586073]; RPS24 (BioGRID) [PMID 31586073]; RPS26P11 (BioGRID) [PMID 31586073]; RPS27 (BioGRID) [PMID 31586073]; RPS27A (BioGRID) [PMID 31586073]; RPS27L (BioGRID) [PMID 31586073]; RPS28 (BioGRID) [PMID 31586073]; RPS3A (BioGRID) [PMID 31586073]; RPS4X (BioGRID) [PMID 31586073]; RPS4Y1 (BioGRID) [PMID 31586073]; RPS4Y2 (BioGRID) [PMID 31586073].
CHMP4C interacts with RPS5 (BioGRID) [PMID 31586073]; RPS6 (BioGRID) [PMID 31586073]; RPS8 (BioGRID) [PMID 31586073]; RPS9 (BioGRID) [PMID 31586073]; RRP1 (BioGRID) [PMID 31586073]; RRP12 (BioGRID) [PMID 31586073]; RRP15 (BioGRID) [PMID 31586073]; RRS1 (BioGRID) [PMID 31586073]; RSF1 (BioGRID) [PMID 31586073]; RSL1D1 (BioGRID) [PMID 31586073]; RSRC2 (BioGRID) [PMID 31586073]; RTCB (BioGRID) [PMID 31586073]; RTRAF (BioGRID) [PMID 31586073]; RUVBL2 (BioGRID) [PMID 31586073]; S100A10 (BioGRID) [PMID 31586073]; S100A4 (BioGRID) [PMID 31586073]; S100A6 (BioGRID) [PMID 31586073]; S100A7A (BioGRID) [PMID 31586073]; S100A9 (BioGRID) [PMID 31586073]; SAFB (BioGRID) [PMID 31586073]; SAFB2 (BioGRID) [PMID 31586073]; SAMHD1 (BioGRID) [PMID 31586073]; SAP18 (BioGRID) [PMID 31586073]; SAP30BP (BioGRID) [PMID 31586073]; SARS1 (BioGRID) [PMID 31586073].
CHMP4C interacts with SCAF11 (BioGRID) [PMID 31586073]; SCYL2 (BioGRID) [PMID 31586073]; SEC16A (BioGRID) [PMID 31586073]; SEC23A (BioGRID) [PMID 31586073]; SEC31A (BioGRID) [PMID 31586073]; SERBP1 (BioGRID) [PMID 31586073]; SERPINH1 (BioGRID) [PMID 31586073]; SET (BioGRID) [PMID 31586073]; SF3A1 (BioGRID) [PMID 31586073]; SF3B1 (BioGRID) [PMID 31586073]; SF3B6 (BioGRID) [PMID 31586073]; SFN (BioGRID) [PMID 31586073]; SFPQ (BioGRID) [PMID 31586073]; SH3GL3 (BioGRID) [PMID 31586073]; SH3KBP1 (BioGRID) [PMID 25005938]; SHMT1 (BioGRID) [PMID 31586073]; SHMT2 (BioGRID) [PMID 31586073]; SIPA1 (BioGRID) [PMID 31586073]; SKP1 (BioGRID) [PMID 31586073]; SLC16A3 (BioGRID) [PMID 31586073]; SLC25A3 (BioGRID) [PMID 31586073]; SLC25A6 (BioGRID) [PMID 31586073]; SLC3A2 (BioGRID) [PMID 31586073]; SLC7A5 (BioGRID) [PMID 31586073]; SLITRK1 (BioGRID) [PMID 31586073].
CHMP4C interacts with SLTM (BioGRID) [PMID 31586073]; SLU7 (BioGRID) [PMID 31586073]; SMARCA5 (BioGRID) [PMID 31586073]; SMC1A (BioGRID) [PMID 31586073]; SMN1 (BioGRID) [PMID 31586073]; SMN2 (BioGRID) [PMID 31586073]; SNAP23 (BioGRID) [PMID 31586073]; SNRNP200 (BioGRID) [PMID 31586073]; SNRNP27 (BioGRID) [PMID 31586073]; SNRNP70 (BioGRID) [PMID 31586073]; SNRPA (BioGRID) [PMID 31586073]; SNRPA1 (BioGRID) [PMID 31586073]; SNRPB (BioGRID) [PMID 31586073]; SNRPD1 (BioGRID) [PMID 31586073]; SNRPD3 (BioGRID) [PMID 31586073]; SNRPE (BioGRID) [PMID 31586073]; SNRPF (BioGRID) [PMID 31586073]; SNRPGP15 (BioGRID) [PMID 31586073]; SNU13 (BioGRID) [PMID 31586073]; SPECC1L (BioGRID) [PMID 31586073]; SPIN1 (BioGRID) [PMID 31586073]; SPIN2A (BioGRID) [PMID 31586073]; SPTAN1 (BioGRID) [PMID 31586073]; SPTB (BioGRID) [PMID 31586073]; SPTBN1 (BioGRID) [PMID 31586073].
CHMP4C interacts with SPTBN2 (BioGRID) [PMID 31586073]; SPTBN4 (BioGRID) [PMID 31586073]; SRP68 (BioGRID) [PMID 31586073]; SRP72 (BioGRID) [PMID 31586073]; SRSF10 (BioGRID) [PMID 31586073]; SRSF11 (BioGRID) [PMID 31586073]; SRSF4 (BioGRID) [PMID 31586073]; SRSF5 (BioGRID) [PMID 31586073]; SRSF6 (BioGRID) [PMID 31586073]; SRSF9 (BioGRID) [PMID 31586073]; SSBP1 (BioGRID) [PMID 31586073]; SSR3 (BioGRID) [PMID 31586073]; SSRP1 (BioGRID) [PMID 31586073, 33961781]; STAG3 (BioGRID) [PMID 31586073]; STAMBP (IntAct/BioGRID) [PMID 17711858]; STARD9 (BioGRID) [PMID 31586073]; STEAP4 (BioGRID) [PMID 31586073]; STIP1 (BioGRID) [PMID 31586073]; STK25 (BioGRID) [PMID 31586073]; STOML2 (BioGRID) [PMID 31586073]; STRBP (BioGRID) [PMID 31586073]; STX1A (BioGRID) [PMID 31586073]; SUPT16H (BioGRID) [PMID 31586073, 33961781]; SVIL (BioGRID) [PMID 31586073]; SYNCRIP (BioGRID) [PMID 31586073].
CHMP4C interacts with SYNPO (BioGRID) [PMID 31586073]; TADA2B (BioGRID) [PMID 31586073]; TAGLN2 (BioGRID) [PMID 31586073]; TARDBP (BioGRID) [PMID 31586073]; TARS1 (BioGRID) [PMID 31586073]; TBL3 (BioGRID) [PMID 31586073]; TECR (BioGRID) [PMID 31586073]; TFAM (BioGRID) [PMID 31586073]; TFRC (BioGRID) [PMID 31586073]; THOC6 (BioGRID) [PMID 31586073]; TIMM50 (BioGRID) [PMID 31586073]; TKT (BioGRID) [PMID 31586073]; TMOD3 (BioGRID) [PMID 31586073]; TMPO (BioGRID) [PMID 31586073]; TOP1 (BioGRID) [PMID 31586073]; TOP1MT (BioGRID) [PMID 31586073]; TOP2A (BioGRID) [PMID 31586073]; TOP2B (BioGRID) [PMID 31586073]; TPM1 (BioGRID) [PMID 31586073]; TPM4 (BioGRID) [PMID 31586073]; TPRN (BioGRID) [PMID 31586073]; TPT1P8 (BioGRID) [PMID 31586073]; TRA2A (BioGRID) [PMID 31586073]; TRA2B (BioGRID) [PMID 31586073]; TRAP1 (BioGRID) [PMID 31586073].
CHMP4C interacts with TRIM11 (BioGRID) [PMID 31586073]; TRIM27 (BioGRID) [PMID 31586073]; TRIM4 (BioGRID) [PMID 31586073]; TRPC4AP (IntAct/BioGRID/HPRD) [PMID 16730941]; TTN (BioGRID) [PMID 31586073]; TUBA3E (BioGRID) [PMID 31586073]; TUBA4A (BioGRID) [PMID 31586073]; TUBA4B (BioGRID) [PMID 31586073]; TUBB1 (BioGRID) [PMID 31586073]; TUBB3 (BioGRID) [PMID 31586073]; TUBB4A (BioGRID) [PMID 31586073]; TUBB6 (BioGRID) [PMID 31586073]; TUBB8 (BioGRID) [PMID 31586073]; TUFM (BioGRID) [PMID 31586073]; UBE2N (BioGRID) [PMID 31586073]; UBTF (BioGRID) [PMID 31586073]; UCHL5 (BioGRID) [PMID 31586073]; USP47 (BioGRID) [PMID 31586073]; USP54 (IntAct/BioGRID) [PMID 19302785]; USP8 (IntAct/BioGRID) [PMID 17711858, 19302785]; UTP14A (BioGRID) [PMID 31586073]; VCL (BioGRID) [PMID 31586073]; VCP (BioGRID) [PMID 31586073]; VDAC1 (BioGRID) [PMID 31586073]; VDAC2 (BioGRID) [PMID 31586073].
CHMP4C interacts with VPS4A (BIND/IntAct/DIP/BioGRID/HPRD) [PMID 14505570, 24814515]; VTN (BioGRID) [PMID 31586073]; WDR1 (BioGRID) [PMID 31586073]; WDR12 (BioGRID) [PMID 31586073]; WDR3 (BioGRID) [PMID 31586073]; WDR36 (BioGRID) [PMID 31586073]; WDR87 (BioGRID) [PMID 31586073]; WDTC1 (BioGRID) [PMID 31586073]; XPNPEP3 (BioGRID) [PMID 31586073]; XPO1 (BioGRID) [PMID 26673895]; XRCC5 (BioGRID) [PMID 31586073]; XRCC6 (BioGRID) [PMID 31586073]; YARS1 (BioGRID) [PMID 31586073]; YBX1 (BioGRID) [PMID 31586073]; YWHAB (BioGRID) [PMID 31586073]; YWHAE (BioGRID) [PMID 31586073]; YWHAG (BioGRID) [PMID 31586073]; YWHAQ (BioGRID) [PMID 31586073]; YWHAZ (BioGRID) [PMID 31586073]; ZFYVE19 (IntAct/DIP) [PMID 24814515]; ZRANB1 (BioGRID) [PMID 35944360]; ZZZ3 (BioGRID) [PMID 31586073].
CHMP4C is in a complex with CHMP1A (IntAct/CORUM) [PMID 14519844, 14681455, 24034610, 24456136, 25150593, 26775243]; CHMP1B (IntAct/CORUM) [PMID 14519844, 14681455, 24034610, 24456136, 25150593, 26775243]; CHMP2A (IntAct/CORUM) [PMID 14519844, 14681455, 24034610, 24456136, 25150593, 26775243]; CHMP2B (IntAct/CORUM) [PMID 14519844, 14681455, 24034610, 24456136, 25150593, 26775243]; CHMP3 (IntAct/CORUM) [PMID 14519844, 14681455, 24034610, 24456136, 25150593, 26775243]; CHMP4A (IntAct/CORUM) [PMID 14519844, 14681455, 24034610, 24456136, 25150593, 26775243]; CHMP4B (IntAct/CORUM) [PMID 14519844, 14681455, 24034610, 24456136, 25150593, 26775243]; CHMP5 (IntAct/CORUM) [PMID 14519844, 14681455, 24034610, 24456136, 25150593, 26775243]; CHMP6 (IntAct/CORUM) [PMID 14519844, 14681455, 24034610, 24456136, 25150593, 26775243]; CHMP7 (IntAct) [PMID 14681455, 24034610, 24456136, 25150593, 26775243].